MHC class II protein binding
Bos taurus, Gene Ontology annotations

Binding to a major histocompatibility complex class II molecule; a set of molecules displayed on cell surfaces that are responsible for lymphocyte recognition and antigen presentation.

Identifier: GO:0042289
Synonyms: major histocompatibility complex class II binding
Parent terms: is a MHC protein binding
Child terms with annotated genes: MHC class II protein binding, via antigen binding groove (1)
Aspect: molecular function
Evidence codes: IBA biological aspect of ancestor; IEA electronic annotation

Genes annotated directly (1):
- CD74 (CD74 molecule): enables, IEA; IBA

Genes annotated directly: enables, IEA (4):
FCRL6, COL2A1, LAG3, CD4
